lens pre-placode
Mus musculus, Alliance of Genome Resources curated wild-type expression

Identifier: EMAPA:36766
Parent terms: is a pre-placodal region
Aspect: anatomical structure

Genes expressed here (8):
- Foxe3 (forkhead box E3): (TS15, immunohistochemistry) PMID:20413611
- Gli3 (GLI-Kruppel family member GLI3): (TS15, immunohistochemistry) PMID:19505455
- Krt15 (keratin 15): (TS15, immunohistochemistry) PMID:10571739
- Maf (MAF bZIP transcription factor): (TS15, knock-in reporter) PMID:10383433
- Pax6 (paired box 6): (TS15, immunohistochemistry) PMID:20413611; (TS15, immunohistochemistry) PMID:16024294; 2 more
- Pou2f1 (POU domain, class 2, transcription factor 1): (TS14, immunohistochemistry) PMID:17140559
- Six3 (sine oculis-related homeobox 3): (TS15, immunohistochemistry) PMID:16024294; (TS14, RNA in situ) PMID:11458394
- Sox2 (SRY (sex determining region Y)-box 2): (TS14, immunohistochemistry) PMID:17140559
